Organism: Homo sapiens
Source: miEAA, NPInter mature

microRNAs (10):
hsa-miR-502-5p, hsa-miR-501-3p, hsa-miR-613, hsa-miR-25-3p, hsa-miR-217-5p, hsa-miR-224-5p, hsa-miR-668-3p, hsa-miR-339-5p, hsa-miR-346, hsa-miR-874-3p

microRNA set: AC226119.5
